Structure: 3rd branchial arch mesenchyme derived from neural crest
Species: Mus musculus
Database: Alliance of Genome Resources curated wild-type expression
Identifier: EMAPA:16404
Parent terms: is a branchial arch mesenchyme derived from neural crest; part of 3rd branchial arch mesenchyme
Aspect: anatomical structure

Genes expressed here (13):
- Daam1 (dishevelled associated activator of morphogenesis 1): (TS17, RNA in situ) PMID:15533824; (TS15, RNA in situ) PMID:15533824
- Tfap2a (transcription factor AP-2, alpha): (TS15, RNA in situ) PMID:10079236
- Notch1 (notch 1): (TS15, RNA in situ) PMID:8645602
- Hoxb2 (homeobox B2): (TS15, RNA in situ) PMID:33505317
- Msx2 (msh homeobox 2): (TS15, RNA in situ) PMID:1358591; (TS18, RNA in situ) PMID:1358591
- Traf4 (TNF receptor associated factor 4): (TS17, RNA in situ) PMID:9507120
- Hoxb3 (homeobox B3): (TS15, RNA in situ) PMID:33505317
- Msx1 (msh homeobox 1): (TS18, RNA in situ) PMID:1358591
- Hoxa3 (homeobox A3): (TS15, RNA in situ) PMID:9895323; (TS17, RNA in situ) PMID:7635047
- Crabp1 (cellular retinoic acid binding protein I): (TS17, RNA in situ) PMID:19135046; (TS17, RNA in situ) PMID:21246655; 8 more
- Efemp1 (epidermal growth factor-containing fibulin-like extracellular matrix protein 1): (TS16, RNA in situ) PMID:12915309
- Bmp4 (bone morphogenetic protein 4): (TS17, knock-in reporter) PMID:16517216
- Plxna2 (plexin A2): (TS19, RNA in situ) PMID:15951419
